SNU398
Homo sapiens, Harmonizome dataset DepMap CRISPR Gene Dependency

Link: https://depmap.org/portal/cell_line/ACH-000221
Set type: cell line
Association: gene-cell line associations by sensitivity of cell line to gene knockdown
Measurement: relative cell proliferation

Genes (522):
TRIB3, ATOX1, RHOT2, TPST1, LGALS7, NAT16, ABTB2, ECHS1, CDKN1A, PLPPR5, POMK, SLC25A13, TMEM252, STRN4, AIMP2, SPATA13, OAS3, PILRB, CENPV, DGKZ, SLC12A9, SIPA1L3, FOXG1, LY6G6C, TMEM145,
PILRA, KRT32, LTK, SGSM1, PRSS35, SACK1F, FUS, PRODH, AGFG2, DACT3, DMPK, HEMK1, INPP5K, GTPBP1, TLCD3B, NACAD, DRD5, PCIF1, FASTKD4, KIAA1549L, CGAS, MICU1, DGUOK, PRRT2, ACHE,
PROK1, CILK1, BICD1, TXN2, PRICKLE1, CMSS1, GP1BA, ADAT1, NUGGC, TLE1, HPSE, DLX5, ECRG4, IRX3, RAG1, TTC17, GTPBP2, TXNDC17, ETV1, KLHDC8B, GLIS1, ASTL, PRAMEF2, TBC1D9B, ZP3,
KCNC1, C11orf58, TBL2, SPR, MC1R, TSPAN2, MRGPRX4, IGFBPL1, CCL14, TMEM150C, MOGAT3, ACCSL, HMBS, SLFN11, NOS1, FIMP1, MDP1, WDR6, TP53I11, TBX3, TMEM185B, ATOSB, VDAC2, KCNH4, HLA-F,
SPATA46, PHKG1, CLDN7, LMTK2, ROR2, ZNF708, LUZP2, VPS37D, GIGYF1, RTKN, PROC, TMPRSS2, FBXW9, SCNN1B, KIF7, PROSER2, VWA3B, LRRC4B, MRGPRX3, MLXIPL, CCDC34, MRPL1, KCNJ11, PSG2, DCC,
IGFBP7, ATP7A, ARHGEF38, TCEANC, KCND3, TGIF2, OVGP1, LYPD6, FREY1, PALM3, PCDHGB3, ITGA9, FNDC7, BCL9, CAPG, MPV17L2, CYBB, SPATA21, ELMOD3, SUN3, SBK1, ALX4, TMEM87B, RTN2, PHIP,
KCNIP3, MBLAC2, NCAN, SLC7A13, SLC35F6, MTIF3, NCMAP, CCDC74B, KRCC1, TAAR6, SHROOM3, ARHGEF39, ASL, NME6, LIG3, C7orf25, TRMU, SLC22A7, NADK2, NR6A1, SFXN1, PNMA8B, TCF21, ADAMTS4, TBC1D8,
ZBTB47, NAXE, SLC6A8, ACTL6B, NFATC3, RERG, KGD4, TSPAN11, KHDC1, TAOK2, LRP11, BOK, SYPL2, HOXD9, PRICKLE2, ZNF713, APOC1, RUNDC1, SRGAP1, CPAP, OR6C2, TTC7B, FOXRED1, POSTN, FCRL2,
TMC2, CBLC, CTNNB1, CENPQ, SGCE, CIMIP1, ANP32D, GJA5, RPUSD3, DEDD2, ASPH, UQCC1, CSF1, FAM78B, NUDT17, SLC27A1, HSD3B1, ACAD9, BAZ2A, PHLPP2, SIAE, ZNF658, MECR, MS4A8, G6PD,
CHRNA4, NAA11, B4GALT1, CELF3, HLCS, NAT8, S100A4, HS6ST2, MBLAC1, STEEP1, DENND2C, APLNR, AGBL2, SLC1A6, PCDHGA10, CHRDL2, NWD1, TF, TFB1M, RASA2, PSD4, GTF3C6, EGF, HNRNPA3, MAG,
TRPV2, CRP, ZNF736, CNP, ABCC8, KCNA10, HSD17B13, GOLGA4, OR4B1, LRRC46, CCDC142, FIBCD1, FAHD2A, FSCN1, LRRC8A, GGCX, MAZ, GJA1, SLC15A3, FBXO45, PSG5, GJD4, TMEM11, AFF3, TAF3,
CLVS1, UCN, SCARB2, TMEM132E, NPC1L1, FAM181A, CLDN15, SCN8A, AQP10, EPB42, HSPA6, GOLGA7, NDUFS7, SV2A, NDUFV2, CS, C1RL, TOMM70, TAP2, LRRD1, DUOXA2, FASTKD5, TIMMDC1, STAT5A, PCLO,
RSBN1L, LAMB2, SZT2, CBY1, TECPR1, RASL11A, USP17L13, CCDC51, BCL2L2, NFKBIB, ECE1, AQP1, LGALSL, CPOX, SAP25, PRELID3A, PIEZO1, GANC, ACD, AEBP1, PLCD1, MFSD6, NDUFA9, CSRNP3, CA8,
TIMM17A, FBXL18, GNAT2, PRMT2IP, POLR1D, SLC25A36, NDUFAF5, HGSNAT, GSTM3, RBP3, LIG1, GATC, FUT5, MOV10, ZEB2, CYP1B1, RASSF5, COQ8B, GNAT1, LILRA1, TEX101, HCCS, IL9, GOT2, HIGD2A,
CEP97, VSIG8, TSPAN5, TESMIN, HIRIP3, TRIM45, AP2B1, CD33, PALB2, PGM1, YPEL3, OR51D1, TEX22, FCRL3, IL6R, TRIM55, IL27, MMP17, PARL, NOA1, HKDC1, TMIGD3, CD101, PLEKHG4, SPEM2,
POLG, GREM1, MADD, STAP1, BAIAP2L1, SPMAP2L, EPS8L3, POLG2, PYGO2, ATP6V1B1, ECSIT, KCTD7, MYL12B, MACROH2A1, MAB21L4, PTPN13, NDUFA10, NDUFB11, OXSM, RTN4IP1, HDGFL2, PAK6, DARS2, HYI, PLEKHG5,
GBP3, RTL3, XRCC1, RASL12, MRM2, TUBG2, OR4N2, PLPP7, CREG2, TBX6, SP5, CCP110, NDUFA1, OLA1, ATXN7L3, CARS2, ARHGAP23, SH2B3, XKR4, EGFLAM, TEKT4, ZNF747, FILIP1, OR4C12, NPR2,
POFUT3, SDC3, LHX6, WDR4, GSTM2, IBA57, SLC25A28, PTPDC1, PITRM1, HTRA4, SLC16A4, CISH, ANKHD1, DOK1, OGA, TERT, MME, ERCC8, HK1, MTFMT, ARHGEF25, ABCA10, CAPNS1, GGA3, KRT33A,
MCAT, DCAF10, PRDM5, LYPD1, SERTAD1, PBX2, POU4F3, TUBA3C, RNASE1, ZGRF1, CES1, IKBIP, FLT3, ZNF785, NAF1, AOC2, MIPEP, NCBP3, NYAP1, MTERF3, PIGY, LIME1, ACACA, CXXC1, GJA10,
NPTXR, OGFOD3, ETV2, PRR19, SYT1, AMER3, DPH6, C6orf52, ZNF37A, IGSF22, PITX3, MYG1, PF4, IRF9, SERGEF, STOX1, OLIG1, SERPINC1, DDB2, PLEKHH3, ESRRA, LNX1, ASF1A, HARBI1, RRAD,
MVB12B, NDUFAF4, LURAP1, TMEM54, TRAPPC14, PCDHB15, TRIM56, ADH1B, CCL5, HOMER3, HARS2, ARF6, COA3, ABHD11, TAF5L, TRABD2B, CLMB, AKAP12, CHTOP, BDNF, PLEKHA7, PALMD
